Relations of Homo sapiens PTPRO in curated interaction databases, through Pathway Commons

PTPRO interacts with ACE2 (BioGRID) [PMID 36057605]; ACTG1 (IntAct/HPRD) [PMID 16169070]; ADGRL2 (BioGRID) [PMID 28675297]; ANKRD13A (BioGRID) [PMID 28675297]; APP (BioGRID) [PMID 21832049]; ARL1 (BioGRID) [PMID 27432908]; ASPH (BioGRID) [PMID 28675297]; ATP6AP1 (BioGRID) [PMID 27432908]; ATP6AP2 (BioGRID) [PMID 28675297]; AUP1 (BioGRID) [PMID 27432908, 28675297]; B3GAT3 (BioGRID) [PMID 27432908]; CALR (BioGRID) [PMID 27432908, 28675297]; CANX (BioGRID) [PMID 27432908, 28675297]; CBL (IntAct) [PMID 19167335]; CD109 (BioGRID) [PMID 28675297]; CDH2 (IntAct) [PMID 19167335]; CLGN (BioGRID) [PMID 28675297]; CLN6 (BioGRID) [PMID 27432908]; CNIH4 (BioGRID) [PMID 27432908]; CNNM4 (BioGRID) [PMID 27432908]; CORO1C (IntAct/BioGRID) [PMID 28330616]; CPD (BioGRID) [PMID 28675297]; CSK (IntAct) [PMID 19167335]; CTNNB1 (IntAct) [PMID 19167335]; CYLD (BioGRID) [PMID 27591049].
PTPRO interacts with CYP51A1 (BioGRID) [PMID 27432908]; DDOST (BioGRID) [PMID 28675297]; DDRGK1 (BioGRID) [PMID 32807901]; DNAJB11 (IntAct/BioGRID) [PMID 27432908, 28330616, 28675297]; DNAJB12 (BioGRID) [PMID 27432908]; DNAJC10 (BioGRID) [PMID 28675297]; DNAJC16 (BioGRID) [PMID 27432908, 28675297]; DNAJC3 (IntAct/BioGRID) [PMID 28330616, 28675297]; DNAJC30 (BioGRID) [PMID 27432908]; DPPA4 (IntAct/BioGRID) [PMID 21900206]; DPYSL4 (IntAct/BioGRID) [PMID 21900206]; DSG2 (BioGRID) [PMID 28675297]; E2F4 (BioGRID) [PMID 35253629]; EIF3F (BioGRID) [PMID 31527668]; EMC1 (BioGRID) [PMID 28675297]; EMC4 (BioGRID) [PMID 27342126]; EPHA2 (BioGRID) [PMID 28675297]; EPOR (IntAct) [PMID 19167335]; ERBB2 (IntAct) [PMID 19167335]; ERLEC1 (BioGRID) [PMID 27432908, 28675297]; ERO1A (BioGRID) [PMID 28675297]; ERP44 (BioGRID) [PMID 27432908, 28675297]; EXT2 (BioGRID) [PMID 28675297]; FAM131B (BioGRID) [PMID 28675297]; FBP1 (BioGRID) [PMID 32041737].
PTPRO interacts with FKBP10 (BioGRID) [PMID 27432908, 28675297]; GAB1 (IntAct) [PMID 19167335]; GAK (BioGRID) [PMID 28675297]; GANAB (BioGRID) [PMID 27432908, 28675297]; GOLIM4 (BioGRID) [PMID 27432908]; GPX8 (BioGRID) [PMID 27432908, 28675297]; GRAMD1A (BioGRID) [PMID 28675297]; GTF2IRD1 (BioGRID) [PMID 33961781]; HLA-A (BioGRID) [PMID 27432908]; HLA-B (BioGRID) [PMID 27432908]; HLA-C (BioGRID) [PMID 27432908]; HLA-G (BioGRID) [PMID 27432908]; HLA-H (BioGRID) [PMID 27432908]; HSP90B2P (BioGRID) [PMID 28675297]; HSPA5 (BioGRID) [PMID 28675297]; HYOU1 (IntAct/BioGRID) [PMID 27432908, 28330616, 28675297]; INSR (IntAct) [PMID 19167335]; ITGB1 (IntAct/BioGRID) [PMID 28330616, 28675297]; KIT (BioGRID/HPRD) [PMID 10397721]; LAMB1 (BioGRID) [PMID 28675297]; LAMB2 (BioGRID) [PMID 28675297]; LAMC1 (BioGRID) [PMID 28675297]; LCK (IntAct) [PMID 19167335]; LGALS3 (BioGRID) [PMID 27432908]; LMAN1 (BioGRID) [PMID 27432908, 28675297].
PTPRO interacts with LNPEP (BioGRID) [PMID 28675297]; LRIG2 (BioGRID) [PMID 28675297]; LSR (BioGRID) [PMID 28675297]; MAD2L1BP (BioGRID) [PMID 27432908]; MAIP1 (BioGRID) [PMID 27432908]; MAN1A2 (BioGRID) [PMID 27432908]; MAN1B1 (BioGRID) [PMID 27432908, 28675297]; MAPK3 (IntAct) [PMID 19167335]; MET (IntAct/BioGRID) [PMID 19167335, 28330616]; MLEC (BioGRID) [PMID 28675297]; MMP14 (BioGRID) [PMID 28675297]; NCLN (BioGRID) [PMID 28675297]; NCSTN (BioGRID) [PMID 28675297]; NGLY1 (BioGRID) [PMID 27432908, 28675297]; NID1 (BioGRID) [PMID 28675297]; NOMO1 (BioGRID) [PMID 27432908, 28675297]; NSF (IntAct) [PMID 19167335]; NTRK1 (IntAct) [PMID 19167335]; NUP210 (BioGRID) [PMID 28675297]; NUP210L (BioGRID) [PMID 27432908]; OGT (BioGRID) [PMID 32994395]; OS9 (BioGRID) [PMID 27432908, 28675297]; P4HB (BioGRID) [PMID 27432908, 28675297]; PDGFRB (IntAct) [PMID 19167335]; PDIA3 (BioGRID) [PMID 27432908, 28675297].
PTPRO interacts with PDIA4 (IntAct/BioGRID) [PMID 27432908, 28330616, 28675297]; PDIA6 (BioGRID) [PMID 27432908, 28675297]; PDPK1 (IntAct) [PMID 19167335]; PGAP4 (BioGRID) [PMID 27432908]; PGRMC1 (BioGRID) [PMID 27432908]; PIAS1 (BioGRID) [PMID 34537242]; PIM1 (HPRD) [PMID 11368509]; PLEKHA4 (BioGRID) [PMID 31091453]; PLOD1 (BioGRID) [PMID 28675297]; PLOD3 (BioGRID) [PMID 28675297]; PLXNB2 (IntAct/BioGRID) [PMID 28330616]; PPIB (BioGRID) [PMID 27432908]; PRKCSH (BioGRID) [PMID 27432908, 28675297]; PRKN (BioGRID) [PMID 35256949]; PSMC3 (BioGRID) [PMID 28675297]; PSMD1 (BioGRID) [PMID 28675297]; PSMD11 (BioGRID) [PMID 28675297]; PSMD12 (BioGRID) [PMID 28675297]; PSMD13 (BioGRID) [PMID 28675297]; PSMD2 (BioGRID) [PMID 28675297]; PTK7 (IntAct/BioGRID) [PMID 28330616, 28675297]; PTPRF (BioGRID) [PMID 28675297]; PTPRH (BioGRID) [PMID 28675297]; PXN (IntAct) [PMID 19167335]; QSOX2 (BioGRID) [PMID 28675297].
PTPRO interacts with RAB29 (BioGRID) [PMID 27432908]; RAB34 (BioGRID) [PMID 27432908]; RIGI (BioGRID) [PMID 32513696]; RPN2 (BioGRID) [PMID 28675297]; SDC3 (BioGRID) [PMID 28675297]; SDF2 (BioGRID) [PMID 27432908, 28675297]; SDF2L1 (IntAct/BioGRID) [PMID 27432908, 28330616, 28675297]; SDF4 (BioGRID) [PMID 27432908]; SEC61A2 (BioGRID) [PMID 27432908]; SEL1L (BioGRID) [PMID 27432908, 28675297]; SELENOF (BioGRID) [PMID 27432908]; SH3GL1 (IntAct/BioGRID) [PMID 21900206]; SH3GL3 (IntAct/BioGRID) [PMID 21900206]; SIL1 (BioGRID) [PMID 27432908, 28675297]; SLC3A2 (BioGRID) [PMID 28675297]; SPCS3 (BioGRID) [PMID 27432908]; SPTA1 (BioGRID) [PMID 23533167]; SRPRB (BioGRID) [PMID 27432908]; SYK (BioGRID) [PMID 23533167]; TEC (IntAct) [PMID 19167335]; TEK (IntAct) [PMID 19167335]; TFRC (IntAct/BioGRID) [PMID 28330616, 28675297]; TMED10 (BioGRID) [PMID 27432908]; TMED2 (BioGRID) [PMID 27432908]; TMEM131L (BioGRID) [PMID 28675297].
PTPRO interacts with TMTC3 (BioGRID) [PMID 28675297]; TMX1 (BioGRID) [PMID 27432908, 28675297]; TMX4 (BioGRID) [PMID 27432908]; TOR1AIP2 (BioGRID) [PMID 28675297]; TRIM11 (BioGRID) [PMID 34767673]; TRIM67 (BioGRID) [PMID 36215168]; TTC13 (BioGRID) [PMID 28675297]; TTC17 (BioGRID) [PMID 28675297]; TXNDC12 (BioGRID) [PMID 27432908]; TXNDC16 (BioGRID) [PMID 28675297]; UBE2G2 (BioGRID) [PMID 27432908]; UBE3C (BioGRID) [PMID 28675297]; UCHL1 (BioGRID) [PMID 32120844]; UFL1 (BioGRID) [PMID 32545848, 32807901]; UGGT1 (BioGRID) [PMID 27432908, 28675297]; USP4 (BioGRID) [PMID 16339847]; VCP (BioGRID) [PMID 23533167, 28675297]; VIL1 (BioGRID) [PMID 23533167]; WAS (IntAct) [PMID 19167335]; XPOT (BioGRID) [PMID 28675297]; YTHDF3 (IntAct/BioGRID) [PMID 28330616]; YWHAZ (IntAct/BioGRID) [PMID 21900206].